Organism: Homo sapiens
Source: DGIdb

Targets (15):
- TUBA1A (tubulin alpha 1a): inhibitor; ChEMBL
- TUBA1B (tubulin alpha 1b): inhibitor; ChEMBL
- TUBA1C (tubulin alpha 1c): inhibitor; ChEMBL
- TUBA3C (tubulin alpha 3c): inhibitor; ChEMBL
- TUBA3E (tubulin alpha 3e): inhibitor; ChEMBL
- TUBA4A (tubulin alpha 4a): inhibitor; ChEMBL
- TUBB (tubulin beta class I): inhibitor; ChEMBL
- TUBB1 (tubulin beta 1 class VI): inhibitor; ChEMBL
- TUBB2A (tubulin beta 2A class IIa): inhibitor; ChEMBL
- TUBB2B (tubulin beta 2B class IIb): inhibitor; ChEMBL
- TUBB3 (tubulin beta 3 class III): inhibitor; ChEMBL
- TUBB4A (tubulin beta 4A class IVa): inhibitor; ChEMBL
- TUBB4B (tubulin beta 4B class IVb): inhibitor; ChEMBL
- TUBB6 (tubulin beta 6 class V): inhibitor; ChEMBL
- TUBB8 (tubulin beta 8 class VIII): inhibitor; ChEMBL

Compound: VINFLUNINE
